Congenital sensorineural hearing loss
Homo sapiens, DisGeNET, all sources

UMLS: C1865866
Class: Congenital Abnormality

Score 0.1 to 0.3 (50):
SLC26A4, USH2A, KCNQ1, PAX3, WFS1, MYO15A, DUSP6, FGF8, FGFR1, FOXI1, GJB2, GNRH1, GNRHR, IGF1, ANOS1, KARS1, KCNE1, KCNJ10, KISS1, MITF, ROR1, RAC1, RDH5, PRPH2, RHO,
RLBP1, SNAI2, TAC3, TACR3, MAP3K7, CLPP, FGF17, KYNU, HS6ST1, USH1C, NSMF, ESRP1, CHD7, WDR11, PROK2, PCDH15, PDZD7, SPRY4, ADGRV1, KISS1R, USH1G, PROKR2, AFG2A, LRTOMT, ILDR1

Score below 0.1, mostly text-mined (18):
POU4F3, PTPRQ, CD38, FGF3, GATA2, GJB3, HMX2, KIT, MBL2, MIF, MYO7A, PTGDS, GJB6, GPSM2, MRPS7, PNPT1, HMX3, DFNA42
